GTEx Breast 20-29 vs 30-39
Homo sapiens, Enrichr library GTEx Aging Signatures 2021

Set type: genes differentially expressed between older and younger samples
Resource: https://gtexportal.org/

Up-regulated or higher (250):
HBQ1, MECOM-AS1, FAM180B, CTAGE6, TM4SF19, HNRNPA1P21, RPS17P1, PANTR1, KCNA4, HHATL, LOC101928401, ALX1, PCDHB1, CIROZ, ZSCAN10, TMPRSS11E, CACNA2D3-AS1, RPL13AP12, SEPTIN7P11, LINC00237, HS6ST3, LOC101928855, UBE2E1-AS1, LOC101928446, UBE2D3P3,
MTCO3P11, TEX26, CTSG, NPY5R, DEFB132, GOLGA8J, TERLR1, RGS13, CCDC140, MTCO1P11, SEL1L2, ERICH4, LY6G6C, ATP6V0D2, FPR3, CRHR2, LOC101927392, ASS1P10, NPR3, FOLR2, GDA, ADCYAP1, SPRR2A, LINC02454, DCSTAMP,
IL1RN, SNRPGP14, ADAMDEC1, KCNJ5, KHSRPP1, INTS4P1, LUZP2, DEFB109F, DRC7, PTPRO, SLAMF9, GRPR, RPL5P13, ASB11, RPL7P18, HBB, PI16, TRIML2, LINC01139, FAM182A, VWC2, MAS1, SPATA4, TEX44, ANKFN1,
OR13J1, MTATP6P11, DSC1, GLYAT, KIR3DL1, MUC19, LINC02345, GK3, FAM135B, CPA3, LOC101929470, RUMY3, PSMB11, GXYLT1P5, CNIH3-AS2, LOC729126, FAM133A, TRDN, RPS3AP4, SPAG17, CSMD1, CD300LB, KRTAP13-4, LOC101929130, SLC5A7,
UMOD, RPS2P47, CTCFL, HDC, KIR2DS4, FALEC, LOC101928834, HOXD13, ZC3H11D, F2, CD1E, LINC02608, LINC02104, DEFB124, LINC02504, USP32P2, LHCGR, LINC01638, RPA4, CCL3, PCA3, NPIPB15, RN7SL610P, DKK1, RANBP3L,
OTOA, RN7SL314P, CLEC4OP, EGFL6, CCL24, LINC02930, FGA, LINC00517, AKR1B10, BCHE, UNC93B6, FLT3, LINC02172, LUM, PRND, SMG1P4, CAP2P1, TCHH, LINC01169, KRT8P46, TAFA1, HBD, TKTL2, LBHD2, LOC286178,
FCER1A, LRRC77P, SLC25A6P4, PURPL, MARCHF11, SERPINI2, IGFBP7-AS1, P2RX6, LINC01239, ANKRD30A, HES5, FCGR2B, HSPE1P26, RPL7AP28, LINC02028, LINC01844, LINC02829, EPYC, MAS1L, TREM2, LOC105377448, PASD1, SPMAP2L, ZBTB8B, THORLNC,
SGCZ, LINC02055, SLC15A5, LOC100533848, PNLIPRP3, LINC02511, DNASE2B, PLA2G7, NPY1R, EREG, GRM7, LINC02691, UBE2Q2P16, CMA1, ANGPTL5, MRTFA-AS1, MTHFD2P1, GPR15, RPS3P2, FMO3, C1QL4, TMPRSS11D, CNGA3, CNTNAP3C, TBC1D3L,
ZFP57, LINC00942, CREG2, HYAL4, SLC6A15, LINGO1-AS1, SLC22A16, ESRG, ZBTB20-AS4, KRT83, MS4A14, CYP4F60P, LINC01616, CLEC3B, MS4A2, ACTA2-AS1, LINC01291, TBC1D3B, FAM106A, CHIT1, LOC101927855, RPL21P60, LINC02607, LILRB5, S100A5,
MTCO2P16, VCX3B, KRT73, CEP295NL, NUTM2E, AKR1B15, SPRR1A, LINC01446, LOC284379, LINC00102, CLVS2, NXF3, IGFN1, PHB1P5, MAS1LP1, HSD3B2, GJB6, LINC02432, CYP1A1, C8orf34, RNU6-30P, SLC5A11, CCL22, FGB, LINC00993

Down-regulated or lower (250):
ABCC11 ABCC12 ADIPOQ-AS1 ADORA1 AGMAT ALDH3B2 ALKAL1 ALOX15 AMN ANKRD20A8P ANXA13 AOC1 AP1M2 APOB APOL4 ASTN1 ATP2C2 ATP6V0A4 AZGP1P1 B4GALNT2 BHLHA15 BTN1A1 C16orf90 C1orf116 C20orf141
C4BPA C4BPB C9orf152 CA3 CALCB CAMSAP3 CATSPERB CBLC CCDC144A CCDC60 CCK CCKAR CCL11 CCR9 CD164L2 CD177 CD300LD-AS1 CDH1 CDH3 CELF3 CGN CHIA CISH CKMT1A CKMT1B
CLCA4 CLDN3 CLDN8 CLPSL2 CNDP1 COL26A1 COL2A1 CPLX2 CSF3 CSN2 CSN3 CWH43 CXCR5 CYP24A1 CYP2U1-AS1 CYP4F2 CYP4F32P CYP4F8 DEUP1 DGAT2 DLGAP1-AS5 DLK1 DMBT1 DPP10-AS1 ELAPOR1
ELOVL3 EPHA10 ERN2 ESRP1 ESRP2 FA2H FAM170A FAM3B FAM3D FBXO16 FFAR4 FSTL5 FUT3 G0S2 GABRG2 GJB1 GLYATL1P1 GRAMD2A GRHL2 GS1-24F4.2 GSDMC GSTA3 GSTM1 GTF2A1L GUCA2B
H2AC8 HGD HOXB13 HRH3 HS3ST4 IGF2BP1 ILDR1 INA INSL5 INSM2 KCNH6 KDF1 KLK11 KLK12 KLK3 KLK4 KLK6 KLK8 KLKP1 KPLCE KRT19 KRT79 LALBA LAMP3 LGALS7
LINC00114 LINC00974 LINC01016 LINC01397 LINC01559 LINC02009 LINC02043 LINC02177 LINC02323 LIPH LOC100887072 LOC105372990 LOC285097 LOC340268 LOC643709 LPO LRG1 LRRC26 LTF LYPD8 MC5R MIOX MIR124-1HG MIR200CHG MOGAT1
MTCO1P20 MUCL1 NDST3 NKX6-2 NOTO NPY NTSR2 NWD2 ODAD2 ODAM OR10AD1 OR2A20P OR2AE1 OR7E91P OVOL2 PART1 PATE1 PATE2 PAX5 PCAT18 PCAT2 PCK1 PCP4 PCSK9 PDZK1IP1
PGLYRP4 PIK3C2G PIP PKHD1L1 PKLR PLEKHG7 PMP2 PNPLA3 PRNCR1 PROM1 PRR18 PRR27 PRSS8 PTX3 RAB25 RAB3B RASAL1 RASEF RASL10B RASSF6 REN RNVU1-15 RORC RPL18AP4 RPL21P85
RPL37P6 RPL4P1 RPL7P44 RPL9P18 RPS4XP3 SALL3 SCGB2A1 SDC1 SELENOV SEMG1 SEMG2 SERPINA3 SERPINB5 SHH SHISAL2B SI SIK1 SLC24A2 SLC27A2 SLC30A10 SLC7A10 SLC9A2 SLCO1A2 SMIM22 SMPDL3B
SNCAIP-AS3 SOWAHB SPDEF SPINK8 SRP72P2 SULT4A1 TAT TCN1 TEKT4 TEKT5 TMC5 TMEM125 TMEM210 TMEM239 TMPRSS2 TNS4 TRIM15 TUSC8 TXNDC12-AS1 UMODL1 UPK3A USP32P1 WIF1 ZG16B ZNF648
